# autosomal dominant distal hereditary motor neuronopathy 11

Organism: Xenopus laevis
Source: Alliance of Genome Resources disease annotations
Evidence codes: IEA electronic annotation

An autosomal dominant distal hereditary motor neuronopathy that is characterized by juvenile or young-adult onset of distal limb muscle weakness and atrophy mainly affecting the lower limbs, resulting in gait instability and walking difficulties and that has material basis in heterozygous mutation in the SPTAN1 gene on chromosome 9q34.

Associated genes (2):
- sptan1.L (spectrin, alpha, non-erythrocytic 1 L homeolog): implicated via orthology, IEA based on SPTAN1 (Hsa)
- sptan1.S (spectrin, alpha, non-erythrocytic 1 S homeolog): implicated via orthology, IEA based on SPTAN1 (Hsa)

Identifier: DOID:0081400
Synonyms: DHMN11; distal hereditary motor neuronopathy 11; distal hereditary motor neuropathy type 11; HMND11
Parent terms: is a autosomal dominant distal hereditary motor neuronopathy
